mepenzolate
Homo sapiens, DrugCentral

Targets (4):
- CHRM1 (cholinergic receptor muscarinic 1): antagonist; mechanism of action; gpcr
- CHRM2 (cholinergic receptor muscarinic 2): pKi 9.17; gpcr
- CHRM3 (cholinergic receptor muscarinic 3): antagonist; mechanism of action; pKi 8.59; gpcr
- SLC22A1 (solute carrier family 22 member 1): pIC50 4.19; transporter
